GO term: borate transmembrane transport
Species: Mus musculus
Database: Gene Ontology annotations
Description: The process in which borate is transported across a membrane. Borate is the anion (BO3)3-; boron is a group 13 element, with properties which are borderline between metals and non-metals.
Identifier: GO:0035445
Synonyms: borate membrane transport
Parent terms: is a borate transport; is a transmembrane transport
Aspect: biological process
Evidence codes: IEA electronic annotation

Genes annotated directly (1):
- Slc4a11 (solute carrier family 4, sodium bicarbonate transporter-like, member 11): involved in, IEA
